Hypoxic-Ischemic Encephalopathy
Homo sapiens, DisGeNET, curated associations

UMLS: C0752304
Class: Disease or Syndrome

Associated genes (5):
- NOS2 (nitric oxide synthase 2): score 0.32; CTD; 1 papers
- HIF1A (hypoxia inducible factor 1 subunit alpha): score 0.31; CTD; 1 papers
- IRAK1 (interleukin 1 receptor associated kinase 1): score 0.30; CTD; 1 papers
- VEGFA (vascular endothelial growth factor A): score 0.30; CTD; 1 papers
- IRAK4 (interleukin 1 receptor associated kinase 4): score 0.30; CTD; 1 papers
